Organism: Homo sapiens
Source: ChEA3 tissue library, lymphatic
Content: genes co-expressed with the factor in samples of this tissue

Co-expressed genes (300):
WASHC3 ARPC4-TTLL3 LRRC23 KCNQ4 MKX SPMIP6 S100A6 ZNF833P PABPN1L INMT-MINDY4 SLN EPO RP5-874C20.8 RP11-497J7.2 DEFB124 RP11-146E13.5 TMEM59 RASGEF1C RP11-730G20.2 TH RP11-578F21.6 RP11-296A16.1 ASIP FRMPD4 MYL2
PFN4 PPP1R3F EIF1 HFM1 AMPD1 IGHV5-51 TRAV16 TEX264 IRX6 RPS16 RARRES2 IGLV8-61 FAIM2 FGF16 PGC EBF3 LGALS12 RNF130 LA16C-60H5.7 THYN1 GLYATL2 AUP1 OPTN RNF25 SYN1
RPL28 COX7A2 RNF167 IFT27 PSME1 MTIF3 CD81 TRDN S100A9 PTPRN FKBP7 HPGDS MCF2 DALRD3 LYG1 ATP5MF-PTCD1 PCYT1B NHEJ1 C3 CFAP46 AIMP1 SLC25A12 NCAPH2 TRAV8-2 PSD
VASP AQP11 TRIM63 HS3ST2 GEM UBE2M ANKZF1 DCTN2 UNC45B SH3GL1P3 PRDX5 NTHL1 NEK11 INTS10 OSMR GFAP RP11-343C2.11 XPNPEP2 TOR1AIP1 C7 MAP1LC3C TDRD3 ADGRB3 NMNAT3 GET3
ZFP37 MFGE8 TNNT2 EFHB TMEM255A EIF2D AMPH MISO1 MYOZ1 SUGP1 GSTP1 PRIMPOL ILKAP ATOX1 PMF1-BGLAP CTD-2369P2.10 SGSM3 KLHL30 DNAAF11 PRPH KCNK2 SPAG4 TJAP1 ACTR5 NAE1
SNRPD2 CHURC1-FNTB PMM1 FAM13C AC007192.4 STX4 NRBP1 TREM2 TMEM219 ANXA11 TNNI1 EBF4 FCN3 MED24 BEGAIN SPAG7 PRMT1 PPIB DERL1 ACTN2 C11orf52 MYF6 MAP7D1 TMIGD3 ING4
AC002985.3 GRIK5 PARP6 SLC4A3 APOBEC3H SPIN2A MAPRE3 MUTYH RP11-762I7.5 BST2 RP1-130H16.18 FXYD6-FXYD2 RP11-793H13.10 TFPT CCDC124 HMGN5 RABAC1 GAL3ST1 RP3-369A17.6 UQCRC1 PTS KRABD3 ZFYVE21 SDCBP LXN
TRIP10 SERPINF1 PTHLH THOC6 GPX4 NOP10 RAB2A LGI4 TRAF3IP2 EIF2B3 LOC102724594 TMCO6 ATP6AP2 HTRA2 RNF112 UQCR10 CNGB1 ZNF143 HDDC2 ACAP1 JMJD6 MIR1199 ZNF653 PRKN CUTC
CLASRP PNPLA4 CLU RTF2 BCCIP CIDEA NPM2 ZNF530 SUPT20H ZNF202 SPA17 DYRK4 MPP2 PDRG1 ENOX1 CCDC154 FBXO8 FAM149A SLC4A1AP DRC10 MON1A PLCG1 TNNT3 ATRIP RAP1A
TRAPPC1 USP39 CTNNAL1 LRRC56 LRRC24 SEPTIN3 KLHL13 TFAP2E XAB2 DDX24 LMTK3 ASB9 FUBP3 SLC44A3 DDX47 OCEL1 POP5 IL20RA ETFDH ZNF239 METTL9 FGF7 NUPR1 DHRS12 PARD6A
NSMCE2 GUK1 TM9SF3 SLC35A1 RGS11 ZNF76 ECSIT ZNF572 CARMIL3 ARHGAP44 HAUS8 PYROXD2 ADAMTSL5 HCN2 CCDC136 CRIP2 SELENOS COX7A1 NFRKB ZNF622 NRAP COPS2 SCNN1D TRIM9 TYROBP
AZIN2 MRPL47 GRIN2C SMIM5 ACOXL CDK5RAP1 PTPRA CORO2B RCAN2 BIVM-ERCC5 CAST PALM2AKAP2 FAM229B UROD ZNF517 SPSB4 RIMS4 ZNF576 VIT CABYR RBM34 PIWIL4 CTHRC1 TNNI2 SLC25A3

Transcription factor: ZNF34 (zinc finger protein 34)
